Pathway: Stabilization of p53
Species: Rattus norvegicus
Database: Reactome, Enrichment Map gene sets
Identifier: 10183763
Note: members projected from human orthologs

Genes (43):
Adrm1, Atm, Chek2, Cop1, Mdm2, Mdm4, Phf20, Psma1, Psma2, Psma3, Psma4, Psma5, Psma6, Psma7, Psmb1, Psmb2, Psmb3, Psmb4, Psmb5, Psmb6, Psmb6l1, Psmb7, Psmc1, Psmc2, Psmc3,
Psmc4, Psmc5, Psmc6, Psmd1, Psmd11, Psmd12, Psmd13, Psmd14, Psmd2, Psmd3, Psmd6, Psmd7, Psmd8, Rps27a, Tp53, Ubb, Ubbl1, Ubc
